Relations of Homo sapiens GAGE12G in curated interaction databases, through Pathway Commons

GAGE12G interacts with EXOC3L2 (IntAct/BioGRID) [PMID 32296183]; GAGE2D (BioGRID) [PMID 33961781]; GAGE8 (BioGRID) [PMID 33961781]; GMCL1 (IntAct/BioGRID) [PMID 23029259, 25416956, 32296183]; GMCL2 (BioGRID) [PMID 25416956]; PLEKHF2 (IntAct/BioGRID) [PMID 32296183]; PSMB5 (IntAct/BioGRID) [PMID 32296183].